aminoglycan catabolic process (GO:0006026)
Drosophila melanogaster, FlyEnrichr library GO Biological Process 2018

Set type: genes annotated to a Gene Ontology biological process

Genes (18):
CG8460, Cht10, Cht11, Cht12, Cht2, Cht4, Cht5, Cht6, Cht7, Cht8, Cht9, Fuca, Idgf1, Idgf2, Idgf3, Idgf4, Idgf5, Idgf6
